Phenotype: decreased transcript length
Species: Schizosaccharomyces pombe
Database: PomBase single-locus phenotype annotations
Description: A phenotype in which a transcript, i.e. an RNA molecule synthesized on a DNA template by RNA polymerase, is shorter than normal.
Identifier: FYPO:0005219
Synonyms: short transcript; shortened transcript
Parent terms: is a abnormal transcript length

Genes whose perturbation gives this phenotype (4):
- cph1 (Clr6 histone deacetylase-associated PHD protein-1 Cph1): cph1delta (deletion, transcript expression level) PMID:23028377
- spt16 (histone H2A-H2B chaperone, FACT complex subunit Spt16): spt16-17 (unknown, Not assayed or wild type, transcript expression level) PMID:23028377; spt16-18 (unknown, Not assayed or wild type, transcript expression level) PMID:23028377; spt16-18 (unknown, Not assayed or wild type, transcript expression level) PMID:26582768
- pst2 (Clr6 histone deacetylase complex subunit Pst2): pst2delta (deletion, transcript expression level) PMID:23028377
- abo1 (ATPase histone chaperone Abo1): abo1delta (deletion, transcript expression level) PMID:26582768
